# primary coenzyme Q10 deficiency 4

Organism: Homo sapiens
Source: Rat Genome Database disease ontology annotations
Evidence codes: IAGP association of genotype and phenotype; ISS sequence or structural similarity

A primary coenzyme Q10 deficiency that has material basis in an autosomal recessive mutation of the ADCK3 gene on chromosome 1q42.13.

Genes annotated directly (1):
- COQ8A (coenzyme Q8A): IAGP from ClinVar; IAGP from OMIM; IAGP from ClinVar PMID:17576681; 8 more

Identifier: DOID:0070241
Synonyms: autosomal recessive ataxia due to ubiquinone deficiency; autosomal recessive cerebellar ataxia type 2; autosomal recessive spinocerebellar ataxia 9; COQ10D4; COQ8A-related condition; COQ8A-RELATED DISORDERS
Parent terms: is a coenzyme Q10 deficiency disease; is a autosomal recessive cerebellar ataxia
